sensitive
Homo sapiens, Harmonizome dataset GeneRIF Biological Term Annotations

Set type: biological term
Association: gene-biological term associations from literature-supported statements describing functions of genes
Measurement: association by literature curation

Genes (702):
ABCB1 ABCC1 ABCD1 ABCG2 ABL1 ACE2 ACO1 ACP3 ACP5 ACSL5 ACTA1 ACTB ADAM9 ADAMTS10 ADAMTS13 ADCYAP1 ADD1 ADIPOQ ADRA1B AFP AGER AGFG1 AHSA1 AHSG AICDA
AKT1 ALB ALK ALKBH2 ALPL ALPP AMH AMY1A AMY1B AMY1C ANKRD1 ANO1 ANPEP ANTXR1 ANTXR2 ANXA11 APEX1 APLN APOBEC3C APOH APP AQP1 AQP4 ARG1 ASGR1
ASGR2 ASIC3 ATM ATP2B2 ATP5F1B ATP7B AURKA BACH2 BAG1 BAX BCHE BCL2 BCL2L1 BCL2L11 BCL2L2 BCL6 BCR BDKRB1 BDKRB2 BDNF BEST1 BGLAP BIRC3 BMI1 BMP2
BOLL BRAF BRCA1 BRCA2 BRMS1 BUB1B C3 CACNA1C CACNA1E CACNA1G CALB2 CALCA CARD11 CASP8 CASR CAV1 CBX1 CBX5 CCDC88A CCL17 CCL2 CCL26 CCL3 CCL4 CCNB1
CCND1 CCND2 CCNE1 CCR5 CD163 CD1D CD209 CD247 CD27 CD28 CD33 CD34 CD40LG CD59 CD74 CDA CDH1 CDH13 CDH17 CDK1 CDK2 CDK4 CDK6 CDKN1A CDKN2A
CDX2 CDY1 CEACAM5 CETN2 CFH CFTR CHD1 CHFR CHI3L1 CHRM3 CHRNA1 CHRNA4 CHRNB2 CHRNG CKAP4 CKBE CLCN2 CLDN2 CLDN4 CLOCK CLU COL15A1 COL1A1 COL1A2 COMT
COX4I2 CP CRIPTO CRP CRYAA CRYAB CSF2 CSNK2A1 CSPG4 CST3 CSTB CTAG1B CTLA4 CTNNB1 CTSK CTSS CTTN CX3CL1 CX3CR1 CXCL10 CXCL11 CXCL8 CXCR3 CXCR5 CYBB
CYP1A1 CYP2E1 CYP3A4 CYP3A5 CYP4V2 DCLRE1B DEFB4A DHFR DICER1 DLGAP5 DLK1 DNM1 DNM1L DNMT3A DRD2 DRD3 DRD4 E2F1 EFEMP1 EFNA1 EGF EGFR EIF4A1 EIF4E ELANE
EME1 EML4 EN2 ENAH ENG ENKUR ENO1 ENPEP EPAS1 EPHA2 ERBB2 ERBB3 ERCC3 ERCC6 ERG ESR1 ESRG ETV1 EZH2 F13A1 F2 F2R F2RL1 F2RL3 F3
F8 F9 FABP1 FABP3 FADD FAS FASLG FCER1A FCGR2B FCGR3A FEN1 FGA FGF19 FGF23 FGFR1 FGFR3 FGFR4 FHIT FKBP4 FKBP5 FLCN FLT1 FLT3 FMR1 FOS
FOXL2 FOXN1 FOXP3 FRK FSCN1 FST FUT3 FUT6 GABRB2 GALNT1 GALNT14 GAP43 GATA3 GBA2 GCSAM GH1 GIPC1 GLA GLI3 GMEB1 GMEB2 GNB1L GOLM1 GOLPH3 GP1BA
GPC3 GPER1 GPR132 GRIK2 GRIN2B GRN GSTP1 H2AX H3C15 HADH HAMP HARS1 HAVCR1 HGF HIF1A HIP1 HLA-G HMGA2 HMGCL HMOX1 HMOX2 HNF1B HOXB1 HOXB2 HOXB3
HOXB6 HPCA HRAS HRH1 HSD11B2 HSD3B1 HSF1 HSP90AA1 HSPA7 HSPB2 HSPG2 HTRA1 HTT ICAM1 ICAM2 IDH1 IDH2 IDO1 IDS IFI27 IFNG IFNGR1 IFNGR2 IFNL3 IGF1
IGF1R IGF2 IGF2BP3 IGFBP1 IL10 IL10RA IL15 IL17A IL18 IL1B IL1RN IL2 IL33 IL4 IL5 IL6 INS INSL3 INSR IRF3 IRF4 IRS2 ISL1 ITGA2 ITGAV
ITGAX ITGB2 ITGB3 ITPR1 JAG1 JAK2 JUN KCNB2 KCNH2 KCNK9 KCNMA1 KCNS3 KDM1A KDM3A KDM5B KIR2DL2 KIT KLB KLF6 KLK3 KLRK1 KMT2A KPNA2 KRAS KRT19
KRT20 KRT7 LAMP1 LBP LCN2 LDLR LEP LETM1 LGALS1 LGALS3 LIFR LIN28A LIPE LMO2 LRAT LRP1 LRP2 LY75 LYN MAD2L1 MAG MAGEA1 MAGEA12 MAGEA2 MAGEA3
MAGEA4 MAGEA5P MAGEA6 MAGEC2 MALAT1 MAP2 MAP2K4 MAPK1 MAPK3 MAPK8 MAPT MCAM MCL1 MCM2 MDM2 MET MGMT MIF MIR130A MIR155HG MIR210 MIR499A MKI67 MKNK1 MLH1
MMP1 MMP2 MMP3 MMP9 MOK MPL MPO MSLN MSRA MSRB2 MT1X MTHFR MTOR MUC2 MUC4 MUC5AC MVP MX1 MYC MYO6 MYOD1 NAMPT NAPSA NCAM1 NES
NEWENTRY NF2 NFATC2 NFE2L2 NFKB1 NFKB2 NFKBIA NHS NID2 NKX2-1 NME1 NMNAT2 NOTCH1 NPHS1 NPHS2 NPM1 NPPB NR3C1 NR3C2 NR4A1 NRAS NTRK1 NTS NTSR1 OGG1
OPRM1 OXT OXTR PAEP PARP1 PARP2 PAX2 PAX5 PAX6 PAX8 PCBP1 PDCD1 PDGFRA PDLIM4 PDP1 PDPN PDX1 PECAM1 PER3 PGF PGRMC1 PI3 PI4KA PIK3CA PIK3CD
PIK3CG PIP PKHD1 PKM PLA2G2A PLAT PLAU PLAUR PLCG1 PLIN1 PLK1 PLN PML PNPLA2 POLG POMGNT1 POMT1 PON2 POU5F1 PPP1R13B PRKAA2 PRKAB1 PRKCA PRKCE PRKCI
PRKCQ PRL PROCR PROS1 PRSS2 PTEN PTGER1 PTGER2 PTGFR PTGS1 PTGS2 PTH PTPN11 PTS PTX3 RAC1 RAD51C RAD54B RASGRP1 RB1 RBP2 RBP3 RCC1 RELA REST
RET RHD RHOB RNF7 ROS1 RPL19 RREB1 RRM1 RUNX1T1 RUNX3 RYR1 S100A1 S100A12 S100A9 S100B S100P S100PBP SAG SALL4 SCGB2A2 SCGB3A1 SCN10A SCN1B SELENOW SENP1
SENP2 SERPINB3 SERPINB5 SFRP2 SFTPD SGK1 SGPL1 SHBG SIGLEC8 SIRT2 SIRT7 SLC13A2 SLC16A2 SLC19A3 SLC1A3 SLC22A16 SLC24A2 SLC2A1 SLC2A3 SLC2A4 SLC45A3 SLC6A1 SLC6A4 SLC9A1 SMAD1
SMAD4 SMAD7 SMARCA1 SMARCA4 SMARCAL1 SMARCB1 SNCA SNCB SNCG SNRPD3 SNRPE SOCS3 SOD1 SOS1 SOX10 SP1 SPART SPAST SRC SRR ST2 STAT6 SYK TACC3 TAS2R31
TAS2R38 TAS2R43 TBXT TEK TERC TERT TF TFEB TFR2 TFRC TG TGFB1 TGM6 TH THPO TK1 TLE1 TLR4 TLR7 TLR9 TMPRSS2 TNC TNF TNFAIP3 TNFRSF10A
TNFRSF10B TNFRSF1A TNFRSF4 TNFRSF9 TNFSF10 TNNI1 TNNI3 TNNT1 TNNT2 TP53 TP63 TPM1 TPMT TPO TRAF2 TRDMT1 TREX1 TRPV6 TSC1 TSC2 TSPO TUBB3 TULP1 TWIST1 TYMS
UCN2 UCN3 UGDH UPK2 USH1C VAV1 VCP VDR VEGFA VHL VIL1 VIM VKORC1 VLDLR VNN1 VTN VWF WFDC2 WNT5A WT1 XCL1 XIAP XPO1 XRCC1 XRCC2
YWHAZ ZSWIM1
